Gene set: Maintenance of Protein Localization in Organelle (GO:0072595)
Species: Homo sapiens
Database: Enrichr library GO Biological Process 2026
Set type: genes annotated to a Gene Ontology biological process
Resource: http://www.geneontology.org/

Genes (20):
- AKT1 (AKT serine/threonine kinase 1)
- ARL2 (ARF like GTPase 2)
- ARL2BP (ARF like GTPase 2 binding protein)
- BBS4 (Bardet-Biedl syndrome 4)
- FREY1 (Frey regulator of sperm-oocyte fusion 1)
- HK1 (hexokinase 1)
- HK2 (hexokinase 2)
- HNRNPU (heterogeneous nuclear ribonucleoprotein U)
- HSPA5 (heat shock protein family A (Hsp70) member 5)
- KDELR2 (KDEL endoplasmic reticulum protein retention receptor 2)
- MORC3 (MORC family CW-type zinc finger 3)
- PGR (progesterone receptor)
- PINK1 (PTEN induced kinase 1)
- PML (PML nuclear body scaffold)
- RER1 (retention in endoplasmic reticulum sorting receptor 1)
- SKP1 (S-phase kinase associated protein 1)
- SUPT7L (SPT7 like, STAGA complex subunit gamma)
- TAF3 (TATA-box binding protein associated factor 3)
- TAF8 (TATA-box binding protein associated factor 8)
- TOPORS (TOP1 binding arginine/serine rich protein, E3 ubiquitin ligase)
